# spliceosomal tri-snRNP complex (GO:0097526)

Organism: Caenorhabditis elegans
Source: WormEnrichr library Coexpression Predicted GO Cellular Component 2018
Set type: genes predicted for the term from their co-expression with genes already linked to it

Genes (106):
- apc-11 (Anaphase-promoting complex subunit 11)
- arv-1 (Protein ARV)
- baf-1 (Barrier-to-autointegration factor 1)
- bir-1 (Chromosomal passenger complex protein bir-1)
- blos-4 (Biogenesis of lysosome-related organelles complex 1 subunit 4)
- brc-1 (Breast cancer type 1 susceptibility protein homolog;RING-type E3 ubiquitin transferase BRCA1)
- bub-3 (Mitotic checkpoint protein bub-3)
- bud-31 (Protein BUD31 homolog)
- cdl-1 (Histone RNA hairpin-binding protein)
- chaf-1 (Chromatin assembly factor 1 subunit A dimerization domain-containing protein)
- cir-1 (CBF1-interacting co-repressor CIR N-terminal domain-containing protein)
- cks-1 (Cyclin-dependent kinases regulatory subunit)
- copz-1 (putative coatomer subunit zeta)
- cpf-2 (RRM domain-containing protein)
- crn-1 (Flap endonuclease 1)
- csc-1 (Chromosome segregation and cytokinesis defective protein 1)
- cyb-1 (G2/mitotic-specific cyclin-B1)
- cyn-11 (Peptidyl-prolyl cis-trans isomerase 11)
- cyn-12 (Peptidyl-prolyl cis-trans isomerase)
- dib-1 (Thioredoxin-like protein)
- dlc-1 (Dynein light chain 1, cytoplasmic)
- dnj-23 (J domain-containing protein)
- dpy-30 (Dosage compensation protein dpy-30)
- dscc-1 (Sister chromatid cohesion protein DCC1)
- dss-1 (putative 26S proteasome complex subunit dss-1)
- dyrb-1 (Dynein light chain roadblock)
- eelo-1 (Early ELOngation arrest)
- elb-1 (Ubiquitin-like domain-containing protein)
- elof-1 (Transcription elongation factor 1 homolog)
- eme-1 (Crossover junction endonuclease MUS81;ERCC4 domain-containing protein)
- fndc-1 (FUN14 domain-containing protein fndc-1)
- frg-1 (Protein FRG1 homolog)
- glb-26 (Globin-like protein 26)
- hel-1 (Spliceosome RNA helicase DDX39B homolog)
- his-72 (Histone H3.3 type 2)
- hpl-2 (Chromobox protein homolog hpl-2)
- hsb-1 (Heat shock factor-binding protein 1)
- htz-1 (Histone H2A.V)
- kbp-2 (Mediator of RNA polymerase II transcription subunit 21)
- kbp-3 (Kinetochore-binding protein 3)
- kbp-4 (KNL (kinetochore null) Binding Protein)
- kin-10 (Casein kinase II subunit beta)
- knl-3 (Kinetochore NuLl)
- lido-9 (Alcohol dehydrogenase transcription factor myb/sant-like protein)
- lin-37 (uncharacterized protein)
- lin-54 (CRC domain-containing protein;Protein lin-54)
- lsm-1 (U6 snRNA-associated Sm-like protein LSm1)
- lsm-4 (putative U6 snRNA-associated Sm-like protein LSm4)
- lsm-5 (U6 snRNA-associated Sm-like protein LSm5)
- lsm-6 (U6 snRNA-associated Sm-like protein LSm6)
- mdf-2 (HORMA domain-containing protein;Mitotic spindle assembly checkpoint protein MAD2A)
- mdt-18 (Mediator of RNA polymerase II transcription subunit 18)
- mis-12 (uncharacterized protein)
- mog-2 (putative U2 small nuclear ribonucleoprotein A')
- mog-3 (Pre-mRNA-splicing factor CWC25 homolog)
- mrg-1 (Mortality factor related protein 1)
- ned-8 (Ubiquitin-like protein NEDD8)
- orc-2 (Origin recognition complex subunit 2)
- phip-1 (Sex-regulated protein janus-B)
- pmlr-1 (FHA domain-containing protein)
- pola-1 (DNA polymerase)
- ran-1 (GTP-binding nuclear protein ran-1)
- rbm-22 (Pre-mRNA-splicing factor RBM22)
- rbx-1 (RING-box protein 1)
- repo-1 (Splicing factor 3A subunit 2)
- rfc-3 (Replication factor C subunit 3)
- rnp-2 (RRM domain-containing protein)
- rnp-3 (RRM domain-containing protein)
- rnp-7 (U1 small nuclear ribonucleoprotein 70 kDa)
- rpb-10 (DNA-directed RNA polymerases I, II, and III subunit RPABC5)
- rpb-11 (putative DNA-directed RNA polymerase II subunit RPB11)
- rpb-12 (DNA-directed RNA polymerases I, II, and III subunit RPABC4)
- rpb-5 (DNA-directed RNA polymerases I, II, and III subunit RPABC1)
- rpb-6 (putative DNA-directed RNA polymerases I, II, and III subunit RPABC2)
- rpb-7 (DNA-directed RNA polymerase II subunit RPB7)
- rpb-8 (putative DNA-directed RNA polymerases I, II, and III subunit RPABC3)
- rsp-2 (putative splicing factor, arginine/serine-rich 2)
- rsp-4 (putative splicing factor, arginine/serine-rich 4)
- rsp-6 (putative splicing factor, arginine/serine-rich 6)
- set-1 (Histone-lysine N-methyltransferase set-1;SET domain-containing protein)
- sftb-6 (Splicing factor 3B subunit 6-like protein)
- ska-1 (SKA complex subunit 1)
- smo-1 (Small ubiquitin-related modifier)
- snfc-5 (SWI/SNF Subunit INI1 DNA binding domain-containing protein)
- snr-1 (Small nuclear ribonucleoprotein Sm D3)
- snr-2 (putative small nuclear ribonucleoprotein-associated protein B)
- snr-3 (Sm domain-containing protein;putative small nuclear ribonucleoprotein Sm D1)
- snr-4 (putative small nuclear ribonucleoprotein Sm D2)
- snr-5 (putative small nuclear ribonucleoprotein F)
- snr-6 (putative small nuclear ribonucleoprotein E)
- snrp-3 (U1 small nuclear ribonucleoprotein C)
- snu-13 (Small nuclear ribonucleoprotein associated homolog 13)
- spcs-2 (Signal peptidase complex subunit 2)
- syf-2 (Pre-mRNA-splicing factor syf-2)
- T01C3.2 (Transcription and mRNA export factor ENY2)
- T07F10.3 (RRM domain-containing protein)
- T19H12.2 (Acidic leucine-rich nuclear phosphoprotein 32-related protein 2)
- taf-10 (Transcription initiation factor TFIID subunit 10)
- tass-1 (Protein FAM32A)
- tipn-1 (Protein TIPIN homolog)
- top-1 (DNA topoisomerase 1)
- ubl-5 (Ubiquitin-like protein 5)
- ung-1 (Uracil-DNA glycosylase)
- W09G3.8 (Immediate early response 3-interacting protein 1)
- Y48A6B.3 (Putative H/ACA ribonucleoprotein complex subunit 2-like protein)
- ZK856.11 (putative RNA-binding protein EIF1AD)
